phosphatidylserine exposure on apoptotic cell surface (GO:0070782)
Homo sapiens, miEAA, GO Annotations indirect mature

microRNAs (323):
hsa-miR-10a-5p, hsa-miR-1193, hsa-miR-1206, hsa-miR-1207-3p, hsa-miR-122-5p, hsa-miR-1224-5p, hsa-miR-1227-3p, hsa-miR-1237-3p, hsa-miR-1248, hsa-miR-1252-5p, hsa-miR-125a-3p, hsa-miR-1267, hsa-miR-1272, hsa-miR-1273c, hsa-miR-1273h-5p, hsa-miR-1277-5p, hsa-miR-1288-5p, hsa-miR-129-5p, hsa-miR-1295b-3p, hsa-miR-1295b-5p, hsa-miR-1304-5p, hsa-miR-130b-5p, hsa-miR-132-3p, hsa-miR-137-3p, hsa-miR-143-5p,
hsa-miR-146b-3p, hsa-miR-149-3p, hsa-miR-150-5p, hsa-miR-15a-3p, hsa-miR-15a-5p, hsa-miR-15b-5p, hsa-miR-16-5p, hsa-miR-181a-2-3p, hsa-miR-1827, hsa-miR-183-3p, hsa-miR-186-3p, hsa-miR-18a-3p, hsa-miR-190a-3p, hsa-miR-1910-3p, hsa-miR-1912-3p, hsa-miR-1913, hsa-miR-195-5p, hsa-miR-196a-3p, hsa-miR-203b-3p, hsa-miR-204-3p, hsa-miR-204-5p, hsa-miR-2053, hsa-miR-210-5p, hsa-miR-211-5p, hsa-miR-218-5p,
hsa-miR-2276-3p, hsa-miR-2392, hsa-miR-24-3p, hsa-miR-25-3p, hsa-miR-26a-1-3p, hsa-miR-26a-2-3p, hsa-miR-298, hsa-miR-29b-2-5p, hsa-miR-30a-5p, hsa-miR-30b-3p, hsa-miR-30b-5p, hsa-miR-30c-1-3p, hsa-miR-30c-2-3p, hsa-miR-30c-5p, hsa-miR-30d-5p, hsa-miR-30e-5p, hsa-miR-3121-3p, hsa-miR-3121-5p, hsa-miR-3122, hsa-miR-3135b, hsa-miR-3147, hsa-miR-3150b-3p, hsa-miR-3163, hsa-miR-3164, hsa-miR-3173-3p,
hsa-miR-3173-5p, hsa-miR-3180-5p, hsa-miR-3183, hsa-miR-3198, hsa-miR-32-3p, hsa-miR-32-5p, hsa-miR-320a-3p, hsa-miR-324-3p, hsa-miR-335-3p, hsa-miR-335-5p, hsa-miR-338-5p, hsa-miR-33a-3p, hsa-miR-3613-5p, hsa-miR-3616-3p, hsa-miR-363-3p, hsa-miR-3649, hsa-miR-3650, hsa-miR-3652, hsa-miR-3655, hsa-miR-3662, hsa-miR-3665, hsa-miR-3667-3p, hsa-miR-367-3p, hsa-miR-367-5p, hsa-miR-3683,
hsa-miR-3689a-3p, hsa-miR-3689b-3p, hsa-miR-3689c, hsa-miR-369-3p, hsa-miR-374a-5p, hsa-miR-374b-3p, hsa-miR-374b-5p, hsa-miR-378a-5p, hsa-miR-382-3p, hsa-miR-383-3p, hsa-miR-3913-5p, hsa-miR-3915, hsa-miR-3920, hsa-miR-3924, hsa-miR-3934-5p, hsa-miR-3941, hsa-miR-409-3p, hsa-miR-424-5p, hsa-miR-4267, hsa-miR-4282, hsa-miR-4287, hsa-miR-4292, hsa-miR-4309, hsa-miR-431-5p, hsa-miR-4313,
hsa-miR-4326, hsa-miR-4421, hsa-miR-4425, hsa-miR-4430, hsa-miR-4436b-3p, hsa-miR-4436b-5p, hsa-miR-4452, hsa-miR-4455, hsa-miR-4468, hsa-miR-450a-1-3p, hsa-miR-4524a-5p, hsa-miR-4524b-5p, hsa-miR-4632-5p, hsa-miR-4635, hsa-miR-4637, hsa-miR-4643, hsa-miR-4646-5p, hsa-miR-4649-3p, hsa-miR-466, hsa-miR-4668-5p, hsa-miR-4672, hsa-miR-4680-5p, hsa-miR-4685-3p, hsa-miR-4689, hsa-miR-4698,
hsa-miR-4707-3p, hsa-miR-4717-5p, hsa-miR-4723-3p, hsa-miR-4728-5p, hsa-miR-4753-3p, hsa-miR-4755-5p, hsa-miR-4757-5p, hsa-miR-4762-5p, hsa-miR-4779, hsa-miR-4784, hsa-miR-4789-3p, hsa-miR-4789-5p, hsa-miR-4790-3p, hsa-miR-4793-3p, hsa-miR-4795-3p, hsa-miR-490-3p, hsa-miR-497-5p, hsa-miR-5001-3p, hsa-miR-5006-3p, hsa-miR-5011-5p, hsa-miR-503-5p, hsa-miR-504-3p, hsa-miR-506-5p, hsa-miR-508-5p, hsa-miR-5186,
hsa-miR-520g-3p, hsa-miR-520h, hsa-miR-526b-5p, hsa-miR-548a-3p, hsa-miR-548a-5p, hsa-miR-548aa, hsa-miR-548ab, hsa-miR-548ad-5p, hsa-miR-548ae-3p, hsa-miR-548ae-5p, hsa-miR-548ah-3p, hsa-miR-548aj-3p, hsa-miR-548ak, hsa-miR-548am-3p, hsa-miR-548am-5p, hsa-miR-548ap-3p, hsa-miR-548ap-5p, hsa-miR-548aq-3p, hsa-miR-548aq-5p, hsa-miR-548ar-3p, hsa-miR-548ar-5p, hsa-miR-548as-3p, hsa-miR-548as-5p, hsa-miR-548at-3p, hsa-miR-548au-5p,
hsa-miR-548av-5p, hsa-miR-548ay-3p, hsa-miR-548ay-5p, hsa-miR-548az-3p, hsa-miR-548b-5p, hsa-miR-548bb-5p, hsa-miR-548c-5p, hsa-miR-548d-5p, hsa-miR-548e-3p, hsa-miR-548f-3p, hsa-miR-548h-5p, hsa-miR-548i, hsa-miR-548j-3p, hsa-miR-548j-5p, hsa-miR-548k, hsa-miR-548l, hsa-miR-548o-5p, hsa-miR-548t-3p, hsa-miR-548w, hsa-miR-548x-3p, hsa-miR-548y, hsa-miR-550b-2-5p, hsa-miR-5582-3p, hsa-miR-559, hsa-miR-564,
hsa-miR-5692b, hsa-miR-5692c, hsa-miR-5693, hsa-miR-5698, hsa-miR-5699-3p, hsa-miR-5701, hsa-miR-5704, hsa-miR-574-5p, hsa-miR-578, hsa-miR-590-3p, hsa-miR-6074, hsa-miR-6083, hsa-miR-6124, hsa-miR-623, hsa-miR-624-5p, hsa-miR-627-3p, hsa-miR-628-5p, hsa-miR-640, hsa-miR-642b-5p, hsa-miR-646, hsa-miR-6499-3p, hsa-miR-6505-5p, hsa-miR-6509-3p, hsa-miR-651-3p, hsa-miR-6511a-5p,
hsa-miR-6511b-5p, hsa-miR-6512-3p, hsa-miR-6513-5p, hsa-miR-6516-3p, hsa-miR-657, hsa-miR-660-5p, hsa-miR-670-3p, hsa-miR-6720-5p, hsa-miR-6731-3p, hsa-miR-6735-5p, hsa-miR-6741-3p, hsa-miR-6744-3p, hsa-miR-6769a-3p, hsa-miR-6769b-3p, hsa-miR-6778-3p, hsa-miR-6779-5p, hsa-miR-6780a-3p, hsa-miR-6780a-5p, hsa-miR-6785-5p, hsa-miR-6788-5p, hsa-miR-6790-3p, hsa-miR-6791-5p, hsa-miR-6796-3p, hsa-miR-6799-3p, hsa-miR-6799-5p,
hsa-miR-6801-3p, hsa-miR-6810-3p, hsa-miR-6811-5p, hsa-miR-6817-3p, hsa-miR-6820-3p, hsa-miR-6821-3p, hsa-miR-6838-5p, hsa-miR-6849-3p, hsa-miR-6858-3p, hsa-miR-6858-5p, hsa-miR-6859-3p, hsa-miR-6867-5p, hsa-miR-6868-3p, hsa-miR-6873-3p, hsa-miR-6878-3p, hsa-miR-6879-5p, hsa-miR-6881-3p, hsa-miR-6883-5p, hsa-miR-6888-5p, hsa-miR-6890-3p, hsa-miR-6891-5p, hsa-miR-7106-5p, hsa-miR-7110-3p, hsa-miR-7111-3p, hsa-miR-7153-3p,
hsa-miR-7156-3p, hsa-miR-7158-3p, hsa-miR-764, hsa-miR-766-3p, hsa-miR-7703, hsa-miR-7843-5p, hsa-miR-7850-5p, hsa-miR-7851-3p, hsa-miR-7855-5p, hsa-miR-7976, hsa-miR-8054, hsa-miR-8055, hsa-miR-8057, hsa-miR-8063, hsa-miR-8084, hsa-miR-874-3p, hsa-miR-887-5p, hsa-miR-891a-3p, hsa-miR-892c-5p, hsa-miR-922, hsa-miR-92a-3p, hsa-miR-92b-3p, hsa-miR-99a-5p
